Organism: Caenorhabditis elegans
Source: WormEnrichr library GO Biological Process AutoRIF
Set type: genes linked to the term through PubMed papers that mention both

Genes (40):
agef-1, apl-1, C25G6.3, cav-1, cdt-1, cdt-2, ced-1, ced-6, chc-1, cnt-2, cul-4, daf-12, daf-16, ddb-1, dnj-25, drp-1, dyn-1, eff-1, egl-17, epn-1, hip-1, let-23, lgg-1, lig-4, lin-12,
lst-4, moa-1, moa-2, rab-35, rab-5, rab-7, rabs-5, rme-1, rme-2, rme-4, rme-8, sem-5, unc-60, vha-8, vps-45

Gene set: receptor-mediated endocytosis (GO:0006898)
